ischemic
Homo sapiens, Harmonizome dataset GeneRIF Biological Term Annotations

Set type: biological term
Association: gene-biological term associations from literature-supported statements describing functions of genes
Measurement: association by literature curation

Genes (471):
CETP, STAT5B, THBS1, LIPC, BRAP, IL21, IRF1, TLR4, LTB4R2, VEGFB, HGF, IGFBP3, HTR2A, SERPINA12, MAPK1, ACTA2, ARID1B, AMBP, ACAT1, SAA1, TNFRSF10B, TNFSF14, NPPA, ADCYAP1, APOM,
MAPK3, NPR1, ADM, MMP3, IL5RA, INHBA, ACE2, MIR124-1, TLR7, CXCR3, SPTBN5, BMP7, SELL, LEPQTL1, CLEC16A, CSF3R, ITPR2, GZMB, MAPK11, CKM, CARD8, HVCN1, TNF, P2RY12, WDR83,
COL4A1, COL5A2, PHB1, ILK, NOTCH3, CXCL16, MIR124-2, NPR3, OXT, ITGA2B, RETN, LPL, NGB, ABCC5, MGP, F3, NAMPT, UGT1A1, GHRL, PECAM1, UCHL1, OLR1, LMO4, AGER, PNOC,
ADRB2, PLXND1, MIR223, ENO2, ALDH2, RNF213, LGALS13, HAVCR1, PAFAH2, PDGFD, ACE, ZNF202, EPOR, AGT, MEFV, C4B, XBP1, GP9, MIR126, DLL4, MMP10, SREBF1, ABCG2, ADORA1, MIR499A,
F2, BCL2, F13A1, APOB, MIR24-1, HMGB1, TFPI, RGS2, NCAM1, SLC9A3, SLC29A1, HDLCQ1, DEFB4A, MPO, LTB4R, CYBA, TLR2, DAXX, C5, SLC9A1, RNLS, SLC25A14, CD34, NEWENTRY, DKK1,
NR1H3, EGLN2, MET, CYP1A1, IL10RA, AOC3, KCNJ5, NLRP3, F2R, SELENOS, BDKRB2, MTRR, POU5F1, IL1R1, PTX3, CSF2, PRL, TNNT2, ABCG1, ITLN1, VNN1, ANXA5, DECR1, EFNB2, KCNK17,
ADIPOQ, MMP2, CYP2C9, AHSG, AGTR2, SERPINA1, VEGFC, ECE1, CXCL1, MMP1, HMOX1, SELP, FAS, ADRA2C, F5, FCGR2A, CCR2, MIR144, GFAP, AKR1B1, GJA5, MIR145, HLA-DRB1, LTA4H, CDC42,
CD40, AKT1, KIF6, ANGPT1, NOX4, ALOX15, SCUBE1, CYP2C19, PSMB7, NLGN1, CXCL8, IL2, CD40LG, APIP, IL10, MMP12, TJP1, ATXN1, FGFR4, PSMA6, RAPGEF3, EPHX2, PRKAA2, AMPD1, IL11,
SLC1A2, SCN5A, TNFSF4, LTA, MIF, IDH1, EDNRA, FGB, ADD1, IL33, MIR146A, FABP4, ADAM17, ENPP1, ZC3H12A, GSTM1, BDKRB1, PRNP, ALOX5, NOS1, TNNI3K, OGFOD1, EPO, CHI3L1, FOXO4,
TRIB1, SREBF2, SHH, LTC4S, GCKR, PEPD, PRKACA, PRKCA, NPPB, LOX, ELAVL1, NOS2, MTAP, MIR210, AQP4, CSF3, GPX1, CD28, HBA1, CXCL12, ABCG8, BDNF, CYP11B2, IL27, FSTL1,
NOS3, PTMA, GSTT1, TCN2, ENTPD1, MTHFR, CP, ITGB2, CYP1B1, MMP9, IFN1@, ITGB3, FGA, GSK3B, PLAT, ESR1, ADRA2A, F8, NRG1, PRKCH, IL10RB, KITLG, TIMP3, ADA, MAPT,
KDR, UCP2, MIRLET7B, ITGA2, HSF1, GH1, CTLA4, FABP7, PEX2, FGG, IGF1, SPP1, F7, LCN2, FABP3, TNFRSF12A, TP53, PPARA, F11, IL1A, TLR8, ANGPT2, GJA4, F12, APOA1,
KIT, ITGA7, NPY, PLAUR, ICAM1, CYP4F2, ABCC6, MIR17HG, NINJ2, STUB1, GCH1, CACNA1C, PROM1, CNSN, MYD88, SERPINA4, GDNF, STAT5A, SOD2, IRF2BP2, CPB2, SOD1, CX3CL1, MIR196A2, XRCC1,
STIP1, ALDH1L1, SIRT1, NFAT5, HABP2, LEP, JAK2, SELE, CA2, ROPN1, VKORC1, LTF, PIK3CG, THPO, TGM2, MTTP, ALCAM, WARS1, PARP1, C3, AGTR1, NTF3, PLA2G15, GP6, MIR124-3,
APOA5, SOD3, ALOX5AP, VASP, ATP5PF, TNFRSF1A, NTNG1, SEMA3E, IL1RN, EDNRB, ATF3, SERPINI1, CA1, PON1, VEGFA, MIR16-1, HP, TGFB1, DSP, GSTA4, FRMD4B, PROZ, PPARG, RGCC, HFE,
MAPK14, ALB, PRDX2, MX1, THBD, CDKN2B-AS1, IL1B, MIR34A, HSPA1A, CBR1, PSMB9, IGFBP1, PDE4D, SELPLG, CX3CR1, ITIH4, APOE, VCAM1, STAT3, AQP1, TF, ADRA2B, LRP1, CASP3, CCL11,
GCK, TNNI3, EDN1, MIR30A, ANGPTL4, TTN, GGT1, CELSR1, PROC, SERPINE1, HRH3, GSTO1, SERPINF2, TIMP2, SGK1, MEPE, APOH, HIF1A, ITGB1, PLSCR1, CST3, PAPPA, PIK3CA, CCL2, APOC3,
KALRN, CYP2J2, HTR1B, IL4, IL6, HSD11B1, IGF2, MIR149, PLA2G7, MT-ND1, ABCA1, PON2, LPA, IRX4, IL16, DCN, TNFRSF11B, IL18, GPX3, TRPM7, MTOR, CRP, ATP13A2, KLK1, ABCB1,
CTSL, IL20, VWF, ADAMTS13, CYBB, PTGS1, FGF2, HAVCR2, EGR1, GP1BA, SRSF3, S100B, STAT4, CNR1, FOXO1, PTGS2, PPARD, MIR24-2, INPP5D, KLKB1, CYSLTR1
